Organism: Homo sapiens
Source: Harmonizome dataset GO Biological Process Annotations 2023
Set type: biological process
Association: gene-biological process associations from curated gene annotations
Measurement: association by literature curation

Genes (9):
ENTPD1, ENTPD2, ENTPD3, ENTPD5, ENTPD6, ENTPD8, RRM1, RRM2, RRM2B

Set: nucleoside diphosphate metabolic process
The chemical reactions and pathways involving a nucleoside diphosphate, a compound consisting of a nucleobase linked to a deoxyribose or ribose sugar esterified with diphosphate on the sugar. (Gene Ontology, GO_0009132)
Link: http://amigo.geneontology.org/amigo/term/GO_0009132
